Organism: Drosophila melanogaster
Source: Gene Ontology annotations
Aspect: molecular function
Evidence codes: IBA biological aspect of ancestor; IDA direct assay; IEA electronic annotation

Genes annotated directly (1):
- PCB: enables, IDA PMID:25447741; IEA; IBA

GO term: pyruvate carboxylase activity
Catalysis of the reaction: ATP + bicarbonate + pyruvate = ADP + 2 H+ + oxaloacetate + phosphate.
Identifier: GO:0004736
Parent terms: is a ligase activity, forming carbon-carbon bonds
